# negative regulation of stem cell differentiation (GO:2000737)

Organism: Mus musculus
Source: miEAA, GO Annotations indirect mature

microRNAs (79):
- mmu-let-7b-5p
- mmu-miR-106a-5p
- mmu-miR-106b-5p
- mmu-miR-122-5p
- mmu-miR-124-3p
- mmu-miR-125a-5p
- mmu-miR-125b-5p
- mmu-miR-129-5p
- mmu-miR-134-5p
- mmu-miR-136-5p
- mmu-miR-137-3p
- mmu-miR-139-5p
- mmu-miR-146a-3p
- mmu-miR-146a-5p
- mmu-miR-146b-5p
- mmu-miR-149-5p
- mmu-miR-153-3p
- mmu-miR-16-5p
- mmu-miR-17-5p
- mmu-miR-181a-5p
- mmu-miR-199b-3p
- mmu-miR-1a-3p
- mmu-miR-20a-5p
- mmu-miR-214-3p
- mmu-miR-219a-5p
- mmu-miR-223-3p
- mmu-miR-23b-3p
- mmu-miR-24-3p
- mmu-miR-26a-5p
- mmu-miR-296-5p
- mmu-miR-3089-5p
- mmu-miR-3093-5p
- mmu-miR-30a-5p
- mmu-miR-30b-5p
- mmu-miR-30c-5p
- mmu-miR-30d-5p
- mmu-miR-30e-5p
- mmu-miR-329-3p
- mmu-miR-3475-3p
- mmu-miR-34a-3p
- mmu-miR-34a-5p
- mmu-miR-34b-5p
- mmu-miR-34c-5p
- mmu-miR-362-3p
- mmu-miR-363-3p
- mmu-miR-375-3p
- mmu-miR-376b-3p
- mmu-miR-380-3p
- mmu-miR-384-5p
- mmu-miR-448-3p
- mmu-miR-466b-3p
- mmu-miR-466c-3p
- mmu-miR-466d-5p
- mmu-miR-466i-3p
- mmu-miR-466i-5p
- mmu-miR-466k
- mmu-miR-466l-5p
- mmu-miR-466n-5p
- mmu-miR-466p-3p
- mmu-miR-470-5p
- mmu-miR-490-3p
- mmu-miR-493-3p
- mmu-miR-5110
- mmu-miR-5114
- mmu-miR-5133
- mmu-miR-546
- mmu-miR-592-5p
- mmu-miR-669h-3p
- mmu-miR-669i
- mmu-miR-669j
- mmu-miR-669k-3p
- mmu-miR-669n
- mmu-miR-758-3p
- mmu-miR-7b-5p
- mmu-miR-883a-3p
- mmu-miR-883b-3p
- mmu-miR-9-5p
- mmu-miR-92a-3p
- mmu-miR-93-5p
